Curated Gene Ontology annotations of one organism
Evidence codes: EXP inferred from experiment

NADPH-hemoprotein reductase activity (molecular function, GO:0003958)
- CYP505C3 (Self-sufficient cytochrome P450 monooxygenase CYP505C3): enables, EXP PMID:36607403

oxidoreductase activity, acting on paired donors, with incorporation or reduction of molecular oxygen, reduced flavin or flavoprotein as one donor, and incorporation of one atom of oxygen (molecular function, GO:0016712)
- CYP505C3: enables, EXP PMID:36607403

Organism: Aspergillus oryzae 3.042
